Organism: Sus scrofa
Source: Gene Ontology annotations
Aspect: molecular function
Evidence codes: IEA electronic annotation

Genes annotated directly (1):
- EP300 (E1A binding protein p300): enables, IEA

GO term: histone H1K75 acetyltransferase activity
Catalysis of the reaction: acetyl-CoA + histone H1 L-lysine (position 75) = CoA + histone H1 N6-acetyl-L-lysine (position 75).
Identifier: GO:0160263
Parent terms: is a histone H1 acetyltransferase activity
